microRNA set: LEMD2
Species: Homo sapiens
Database: miEAA, NPInter mature

microRNAs (2):
- hsa-miR-1306-3p
- hsa-miR-23a-3p
